# ZIK1 (zinc finger protein interacting with K protein 1)

Organism: Homo sapiens
Source: ChEA3 tissue library, fibroblast
Content: genes co-expressed with the factor in samples of this tissue

Co-expressed genes (300):
STRBP ZNF850 ZNF525 LIN28B GABRB3 ESRP1 WNK3 CECR2 TRIM71 ZNF93 USP44 HMGB3 NANOG ADD2 FAM169A RP11-255H23.2 INPP5F L1TD1 POU2F1 SALL4 CRIPTO TET1 IGF2BP1 LIN28A SEPHS1
CHD7 JARID2 MTF2 ZNF714 TRIM24 ZFP42 TDRP XRCC5 PROM1 VWDE MSH2 AIF1L NKAIN1 PRKX NR6A1 KLHL23 F11R N4BP2 SNRPN ARID3B CXADR LCK ZNF730 GRID2 VRTN
HLA-DPB2 PIM2 SALL2 ZNF121 CAMKV MAL2 ANAPC1 CTD-2561J22.2 CRIP3 MYCN GRK3 KDF1 TUNAR ADGRV1 FGFR2 CCDC88C CORO2A SINHCAF KLKB1 SEMA6A ACVR2B ZNF43 NASP DGKK KDM6A
POLR3G PHC1 PREX2 SYT6 GNG4 RP11-313J2.1 VASH2 PSIP1 MYO5C ST8SIA3 GCNT2 RP5-1155K23.4 SLC7A3 H1-6 P2RY1 ZNF738 PHF21B MSH6 AASS TERF1 CTD-2290C23.2 NLN ADCY2 ALMS1 CGNL1
LRRN1 FAM222B ZNF732 TTC9 FZD3 PRKCQ HSP90AB1 HLA-DOA PHLPP1 JMJD1C HTR7 RASL11B ARFGEF3 PAWR FNBP1L ZNF724 PROKR1 FHIP1A PPM1B PCDH11X EPCAM IGF2BP3 ZNF678 RAB11FIP4 LRRC8B
TUBB2B RCC2 JADE1 COBL SOCS7 SET PLCH1 TC2N SOX13 CD24 CLDN7 FHDC1 GLDC AGPAT5 FGFBP3 STXBP5L ZNF462 BEND4 DENND1C SALL3 PIF1 PLEKHG4B DUSP16 TMEM125 RP5-862P8.2
SORL1 JPH1 ZNF695 CALN1 GPR19 USP9X PAICS NCBP3 CBX2 PLA2G3 TESMIN HMGCR IL17RD RP11-520B13.8 DCP2 ZNF431 TICRR GALNT17 GABRQ ENTREP1 GRIP1 PDE7A ZNF90 HSPD1 ZBTB39
DHTKD1 HELLS MDN1 PRSS45P IQGAP2 CA14 CBX5 EIF5P1 KIF21B LRP8 ZNF675 ERVMER34-1 GINS1 CHST4 CDCA7L SCNN1A KDM1A PRDM14 SYT2 BNIP3P9 NUP155 STK26 N4BP3 SP4 RAB25
RBM47 CALB1 AFDN TMEM97 PPP1R16B DEPDC1B NELL2 HOOK1 LRBA H1-3 PAK1 LIG3 HSD11B2 XKR7 CACNA1B SACK1F C13orf42 CCND2 PLEKHH1 TMEM151B EPB41L4B NPM1 MBTD1 FABP6 FAR2P2
CCNB1IP1 G3BP1 SEPTIN3 PTPRZ1 ZDHHC22 SMARCC1 LRPPRC RBPMS2 ZNF676 NUP205 NKX1-2 RP11-78F17.3 BUB1B RPL23 EPHA1 IGDCC3 HCN4 AP1M2 VANGL2 PHC1P1 IGSF21 DNA2 B3GALT5 SCG3 NLGN4X
ZNF551 ZNF204P RESF1 LRATD2 CCDC141 PALD1 NSD1 TAFA4 UGT3A2 ZNF208 AIF1 CCNJL SMARCE1P1 RNMT ARHGAP8 EPHX3 TCF15 RP11-151F5.2 SEMA4D VN1R51P MCM3 RIMS3 RPS15A LEMD1 GTF2IRD1
PPP1CC SBK1 ADNP2 KCNQ2 NLRP2 SMIM24 RYR2 GRHL2 WDHD1 ARHGAP19 BUB1 BEND3 RP11-15H20.8 ANKRD18CP RCOR2 DNMT3A PPM1H MAP7 CUX2 RP11-771F20.1 DNMT3B CNMD RP11-701I24.1 TENT5B MED12L
